Organism: Canis lupus familiaris
Source: Gene Ontology annotations
Aspect: molecular function
Evidence codes: IBA biological aspect of ancestor; IEA electronic annotation

Genes annotated directly (1):
- ABCB10 (ATP binding cassette subfamily B member 10): enables, IBA; IEA

Genes annotated directly: enables, IEA (7):
- ABCB1 (ATP binding cassette subfamily B member 1)
- ABCB11 (ATP binding cassette subfamily B member 11)
- ABCB4 (ATP binding cassette subfamily B member 4)
- ABCB5 (ATP binding cassette subfamily B member 5)
- ABCB8 (ATP binding cassette subfamily B member 8)
- ABCB9 (ATP binding cassette subfamily B member 9)
- TAP2 (transporter 2, ATP binding cassette subfamily B member)

GO term: ABC-type oligopeptide transporter activity
Catalysis of the reaction: ATP + H2O + oligopeptide(out) = ADP + phosphate + oligopeptide(in).
Identifier: GO:0015421
Synonyms: ABC-type oligopeptide transporter; ATP-dependent oligopeptide transmembrane transporter activity
Parent terms: is a oligopeptide transmembrane transporter activity; is a ABC-type transporter activity
